Organism: Homo sapiens
Source: ChEA3 tissue library, osteoblast
Content: genes co-expressed with the factor in samples of this tissue

Co-expressed genes (300):
CMTR2 PLEKHA8 NR2C2 SMG1 TNKS2 TASOR2 ICE1 ANKRD17 KMT2A ZNF112 SETD2 ZNF623 RBM12B ZNF81 BPTF NSD1 NSD3 NF1 SRPK2 DICER1 SCAF11 TRAPPC11 ATR PTAR1 KLHDC10
NIPBL ZNF827 TEAD1 ZNF354C AFF4 BRD10 RALGAPB SMARCAD1 TAOK1 KIAA0232 CAMSAP2 PRR14L ZNF304 KIF1B PIKFYVE MIA3 LCA5 ANKRD50 USP47 HIPK1 LATS1 ZMYM4 UBR2 NUFIP2 DDI2
MED13 DNAJC10 ZNF234 DYNC1H1 MAN1A2 MON2 ZNF322 SKIC3 OTUD4 CCNT2 ZNF491 USP24 ZNF45 MED23 ZNF621 MTDH SETD5 ZNF615 UBE4A NCOR1 DCAF17 RANBP2 RC3H2 IDE USP38
KIDINS220 SCYL2 TET3 ZNF189 ELP1 YTHDC2 AKAP11 ANKIB1 ARHGEF12 GON4L BTAF1 PPIP5K2 FHIP2A TET2 GAPVD1 SH3GL1P1 HYCC2 USP34 ZKSCAN8 ZFP69 SEPTIN11 MFAP3 ATRN ZNF134 CHST15
ZNF260 RFX7 PHF20L1 ZSCAN29 SPAG9 ATAD2B ALS2 ZNF558 TRAPPC10 ZBTB11 PTPN21 MAP9 UBN2 LRRC37A16P ZNF658 ARMCX5 FEM1B LMBR1 CSDE1 ZNF507 SPTAN1 ZNF12 BRAF BMPR2 HECTD1
SPOPL PDS5A ZNF776 ZNF879 RNF216 ZBTB40 KLHL9 CTNND1 CSPP1 ASH1L CCSER2 CDK12 IARS1 PBRM1 REV1 RPS6KC1 ZNF132 HMG20A ZC3H11A ZNF318 TARBP1 DOP1A ZNF25 PRDM10 RIMOC1
ZNF518A RBFOX2 NCKAP1 TRIP12 MAPK1 LHX4 HMBOX1 HEATR5B SGPL1 PRDM2 PAXBP1 RAB3GAP2 ZMYND11 WWC2 RHOBTB1 ZNF418 TMCC1 AP4E1 ENAH ZFP62 NBPF1 AP1G1 EP300 CUL5 BCLAF1
FAN1 ZNF75D MIB1 GNAQ LPGAT1 ARHGAP35 COG5 CGGBP1 HEATR1 CEP290 UBR3 AHNAK SOS2 ZYG11B MAP4K5 SP1 INPP4A TAF1 UFL1 CANX XPO4 GPATCH2L SEL1L FAM120A ASB7
QKI SETX RNF19A ARID4B ZNF549 ZNF671 ATG2B FRS2 MRPS31P5 SOCS7 SIKE1 KMT5B CASD1 MAP1A RELCH CLTC LRP6 ZNF607 ETAA1 E2F5 VPS36 ZNF248 ZNF566 USP9X SEC31A
HIVEP1 SCARB2 MYSM1 AZIN1 EDIL3 RAD50 CILK1 AFAP1 MBNL1 FER DOCK1 ATXN1 PUM1 MIER3 TRAPPC8 ZNF398 SON KIF5B SENP6 LPP ZFYVE16 AMER1 GTF2I PAFAH1B1 ITSN2
ZBTB10 WDR35 ZNF41 DPY19L3 SHPRH ARHGAP31 RP11-113D6.10 SGMS1 RP11-23J9.7 NEMF ZBTB5 WDFY1 ZNF24 GSK3B DENND11 RAB30 TGFBR1 TTC3 ZNF852 THOC2 CHD9 GCC1 RIMKLB ARID2 EXOC5
LTN1 ZFP30 ACSL3 ZNF17 LINS1 IBTK EPRS1 SLC9A6 VCAN GPBP1L1 UVSSA LIMA1 NKTR DAAM1 RAPGEF2 CDC42BPA PCF11 KDM5B TMTC3 ZNF148 RNF180 PDZD8 SLC12A2 ZNF780B RBM41

Transcription factor: ZNF594 (zinc finger protein 594)
